# metanephric mesenchymal cell proliferation involved in metanephros development (GO:0072136)

Organism: Mus musculus
Source: miEAA, GO Annotations indirect mature

microRNAs (11):
- mmu-miR-126a-5p
- mmu-miR-17-5p
- mmu-miR-1912-3p
- mmu-miR-210-3p
- mmu-miR-344d-3p
- mmu-miR-344e-3p
- mmu-miR-410-3p
- mmu-miR-425-5p
- mmu-miR-669a-3-3p
- mmu-miR-669a-3p
- mmu-miR-669o-3p
